PGK1
Homo sapiens, miEAA, NPInter mature

microRNAs (198):
hsa-miR-1246, hsa-miR-588, hsa-miR-186-3p, hsa-miR-632, hsa-miR-1207-3p, hsa-miR-4269, hsa-miR-573, hsa-miR-375-3p, hsa-miR-542-3p, hsa-miR-450b-3p, hsa-miR-522-3p, hsa-miR-320e, hsa-miR-362-3p, hsa-miR-642a-5p, hsa-miR-454-3p, hsa-miR-624-3p, hsa-miR-421, hsa-miR-299-3p, hsa-miR-487a-3p, hsa-miR-4429, hsa-miR-3121-3p, hsa-miR-326, hsa-miR-505-3p, hsa-miR-4325, hsa-miR-29b-2-5p,
hsa-miR-96-3p, hsa-miR-378b, hsa-miR-4282, hsa-miR-665, hsa-miR-877-3p, hsa-miR-513a-3p, hsa-miR-1228-3p, hsa-miR-4676-3p, hsa-miR-4272, hsa-miR-1248, hsa-miR-590-3p, hsa-miR-3154, hsa-miR-558, hsa-miR-1179, hsa-miR-1244, hsa-miR-939-5p, hsa-miR-193a-3p, hsa-miR-491-3p, hsa-miR-612, hsa-miR-3175, hsa-miR-19b-1-5p, hsa-miR-1256, hsa-miR-502-5p, hsa-miR-3150a-3p, hsa-miR-876-3p,
hsa-miR-659-3p, hsa-miR-26a-1-3p, hsa-miR-136-3p, hsa-miR-130b-3p, hsa-miR-155-3p, hsa-miR-224-3p, hsa-miR-3185, hsa-miR-376b-3p, hsa-miR-1287-5p, hsa-miR-501-3p, hsa-miR-3681-3p, hsa-miR-1237-3p, hsa-miR-922, hsa-miR-302c-3p, hsa-miR-452-3p, hsa-miR-34a-3p, hsa-miR-517-5p, hsa-miR-675-3p, hsa-miR-4286, hsa-miR-892c-3p, hsa-miR-3133, hsa-miR-361-3p, hsa-miR-376a-3p, hsa-miR-518a-3p, hsa-miR-103a-2-5p,
hsa-miR-584-5p, hsa-miR-217-5p, hsa-miR-4289, hsa-miR-551b-3p, hsa-miR-1251-5p, hsa-miR-218-1-3p, hsa-miR-425-3p, hsa-miR-221-3p, hsa-miR-3202, hsa-miR-27b-3p, hsa-miR-340-5p, hsa-miR-154-3p, hsa-miR-766-3p, hsa-miR-10a-3p, hsa-miR-502-3p, hsa-miR-767-3p, hsa-miR-127-3p, hsa-miR-638, hsa-miR-3142, hsa-miR-146b-3p, hsa-miR-495-3p, hsa-miR-938, hsa-miR-668-3p, hsa-miR-556-3p, hsa-miR-192-3p,
hsa-miR-1178-3p, hsa-miR-1913, hsa-miR-664a-3p, hsa-miR-211-5p, hsa-miR-320d, hsa-miR-7153-5p, hsa-miR-3148, hsa-miR-3160-3p, hsa-miR-302d-3p, hsa-miR-1915-3p, hsa-miR-3146, hsa-miR-494-3p, hsa-miR-302b-3p, hsa-miR-149-3p, hsa-miR-1283, hsa-miR-369-3p, hsa-miR-197-3p, hsa-miR-527, hsa-miR-449a, hsa-miR-302a-3p, hsa-miR-656-3p, hsa-miR-23b-3p, hsa-miR-1910-5p, hsa-miR-4770, hsa-miR-27a-3p,
hsa-miR-130a-3p, hsa-miR-200a-5p, hsa-miR-1229-3p, hsa-miR-141-3p, hsa-miR-214-3p, hsa-miR-105-3p, hsa-miR-4297, hsa-miR-198, hsa-miR-4311, hsa-miR-374a-3p, hsa-miR-548c-3p, hsa-miR-449b-3p, hsa-miR-490-3p, hsa-miR-1226-3p, hsa-miR-338-3p, hsa-miR-99b-3p, hsa-miR-146a-3p, hsa-miR-544a, hsa-miR-216a-3p, hsa-miR-133b, hsa-miR-607, hsa-miR-769-3p, hsa-miR-143-3p, hsa-miR-548l, hsa-miR-6088,
hsa-miR-761, hsa-miR-320c, hsa-miR-19a-3p, hsa-miR-200a-3p, hsa-miR-23a-3p, hsa-miR-107, hsa-miR-3163, hsa-miR-548b-3p, hsa-miR-26a-2-3p, hsa-miR-4288, hsa-miR-1260a, hsa-miR-661, hsa-miR-374b-3p, hsa-miR-367-3p, hsa-miR-548o-3p, hsa-miR-758-3p, hsa-miR-500b-5p, hsa-miR-133a-3p, hsa-miR-4270, hsa-miR-1286, hsa-miR-589-3p, hsa-miR-1271-5p, hsa-miR-4326, hsa-miR-658, hsa-miR-3167,
hsa-miR-34c-3p, hsa-miR-410-3p, hsa-miR-3123, hsa-miR-548d-3p, hsa-miR-4291, hsa-miR-320b, hsa-miR-1197, hsa-miR-548p, hsa-miR-3134, hsa-miR-98-5p, hsa-miR-5688, hsa-miR-650, hsa-miR-99a-3p, hsa-miR-1323, hsa-miR-412-3p, hsa-miR-204-5p, hsa-miR-34b-3p, hsa-miR-297, hsa-miR-330-3p, hsa-miR-324-3p, hsa-miR-3120-3p, hsa-miR-593-3p, hsa-miR-3144-3p
